Organism: Dictyostelium discoideum
Source: Gene Ontology annotations
Aspect: biological process
Evidence codes: IEA electronic annotation; ISS sequence or structural similarity

Genes annotated directly (2):
- mmgt (TMEM32 family protein): acts upstream of or within, ISS | involved in, ISS
- DDB_G0268810 (magnesium-translocating P-type ATPase): acts upstream of or within, ISS | involved in, IEA

Further genes annotated to more specific terms (5):
- DDB_G0291384 (hypothetical protein)
- DDB_G0289985 (hypothetical protein)
- DDB_G0286043 (hypothetical protein)
- DDB_G0275813 (hypothetical protein)
- DDB_G0278047 (hypothetical protein)

GO term: magnesium ion transport
The directed movement of magnesium (Mg) ions into, out of or within a cell, or between cells, by means of some agent such as a transporter or pore.
Identifier: GO:0015693
Parent terms: is a metal ion transport
Child terms with annotated genes: magnesium ion transmembrane transport (7)
